GO term: contact inhibition
Species: Bos taurus
Database: Gene Ontology annotations
Description: The series of events in which information about the density of cells in a population is received by direct cell-cell contact and is converted into a molecular signal, resulting in the cessation of cell growth or proliferation.
Identifier: GO:0060242
Parent terms: is a detection of cell density
Child terms with annotated genes: negative regulation of cell growth involved in contact inhibition (1); negative regulation of cell proliferation involved in contact inhibition (2)
Aspect: biological process
Evidence codes: IEA electronic annotation

Genes annotated directly (1):
- SMO (smoothened, frizzled class receptor): involved in, IEA

Further genes annotated to more specific terms (3):
FAP, LATS2, PAK1
